Organism: Mus musculus
Source: Gene Ontology annotations
Aspect: biological process
Evidence codes: IMP mutant phenotype

Genes annotated directly (1):
- Trp63 (transformation related protein 63): acts upstream of or within, IMP PMID:10227293; IMP PMID:10227294

GO term: ectoderm and mesoderm interaction
A cell-cell signaling process occurring between the two gastrulation-generated layers of the ectoderm and the mesoderm.
Identifier: GO:0007499
Synonyms: ectoderm/mesoderm interaction
Parent terms: is a cell-cell signaling; part of mesoderm development
